Curated Gene Ontology annotations of one organism
Evidence codes: IPI physical interaction

protein binding (molecular function, GO:0005515)
- S (Spike glycoprotein): enables, IPI with UniProtKB:Q9BYF1 PMID:15791205

Organism: SARS coronavirus PC4-145
